GO term: secretory granule organization
Species: Xenopus tropicalis
Database: Gene Ontology annotations
Description: A process that is carried out at the cellular level which results in the assembly, arrangement of constituent parts, or disassembly of a secretory granule. A secretory granule is a small subcellular vesicle, surrounded by a membrane, that is formed from the Golgi apparatus and contains a highly concentrated protein destined for secretion.
Identifier: GO:0033363
Synonyms: secretory granule organisation
Parent terms: is a vesicle organization; part of endomembrane system organization
Child terms with annotated genes: acrosome assembly (1); platelet dense granule organization (1)
Aspect: biological process
Evidence codes: IEA electronic annotation

Genes annotated directly (1):
- serpine2 (serpin peptidase inhibitor, clade E (nexin, plasminogen activator inhibitor type 1), member 2): acts upstream of or within, IEA

Further genes annotated to more specific terms (2):
agfg1, dtnbp1
